# NR2C1 (nuclear receptor subfamily 2 group C member 1)

Organism: Homo sapiens
Source: ChEA3 tissue library, brain
Content: genes co-expressed with the factor in samples of this tissue

Co-expressed genes (300):
EIF4E, CSNK1A1, ANKRD10, N4BP2L2, MMS22L, TMEM33, SAR1A, ARHGAP15, PPP1CB, TMEM41B, TRA2A, SRSF6, HTN1, PTBP2, LDHAL6CP, DCUN1D4, STRN3, AASS, RP11-572P18.1, LCLAT1, BAG4, IGDCC4, MDM4, TECRL, THUMPD1,
DDX5, NR6A1, NXNL2, PPIP5K2, TBL1XR1, SPATA6L, CFAP69, ZNF286A, ARF6, ACSM2A, C4BPB, NUP107, TRAPPC3L, ARID2, PPP1R12A, PATE4, AKR1B15, RP11-749H20.3, C18orf54, KCNE4, OTX2, CYSLTR1, PARP15, PAFAH1B2, RP11-157L3.11,
CTD-2554C21.2, TLK1, RIMKLB, SKIDA1, TPH2, RP11-153M7.3, OCLN, ORC4, MRPL42, ZFHX4, PAN3, TCAF2, AC008072.1, RP11-568K15.1, CHP1, ETNK1, ANKRD20A19P, PCMTD1, GADL1, TIGD1, TMEM209, DCP2, TFPI, POGZ, DCLRE1C,
PPP6R3, INTU, RP11-307A17.2, HTRA4, ANP32E, SLFN12L, RDH16, CHD1, ZNF471, AEBP2, FRK, MIPOL1, TSPAN6, AP002962.1, PUS7L, ASB3, ASTN2, EFHC1, TMEM212, POTEC, ATP10B, MORC4, XAF1, ZC3H11D, NUP43,
SEC22B, LINC02898, FMO5, GPBP1, CAPZA1, BAZ2B, RPAP2, ABCC9, DELEC1, WSB1, MAPK1IP1L, ARID1B, HSD17B2, POGLUT1, MYOM3, RO60, ZNF284, RP4-635E18.9, EFNA5, TGFBR1, IGFL4, SBNO1, MCTP2, RP11-33B1.1, KLRD1,
RP11-536C10.3, ZSCAN30, EIF4EP2, THRAP3, OGT, TMEM182, EYS, PCDHA4, TOM1L1, ZNF562, UBA6, PDE6A, THOC2, ABCA9, ZNF518B, PTCD3, SERINC5, PNISR, UGGT2, TMC2, ACSM2B, RGPD5, AL023806.1, KYNU, HIBCH,
C9orf72, FCRL5, PCMTD2, REXO1L1P, EFCAB3, MFSD8, DNAJC10, RP11-203I2.2, INO80D, MORF4L1, FAM76A, CCNC, FSIP2, PRTG, ZGRF1, ZNF518A, RP11-484L7.2, EPPIN, POU5F2, PRKD1, PIAS1, EYA3, TOR1AIP2, ZNF587, ZNF638,
CLN5, TIA1, PDS5B, CXADR, CBR4, WTAP, SAR1B, UBR2, MYLK3, DPH6, FAM241A, SLX4IP, CNOT9, ENAH, GTF2E1, CALM2, KIR3DX1, MTF2, INTS6, TEX35, ZNF121, GUSBP3, SLC35F5, PRDM7, SHISA2,
OPHN1, RP11-420K10.1, SHISA9, TCERG1, UBE2W, RP11-455G16.1, ANKLE1, OLA1P3, CCNG1, GPC3, SFT2D2, SLC5A1, SLC30A2, TCF23, FBXO48, ABO, C1orf56, ASB4, DTWD1, RP11-1023L17.1, CEP78, CHD9, CA5B, LDHB, PHIP,
SCART1, ODF2L, DYNAP, RPL7, ITGB3BP, C6orf62, RNF217, SET, ZIC2, SREK1, CYSLTR2, MIER1, FIGN, PDCD4, REV3L, TPTEP1, CCDC122, FANCM, IL12B, GTF2IP7, UTY, KIF20B, LYL1, JMJD1C, SDCBP,
NIBAN3, IAH1, LSM12, FYB2, TBC1D32, IQCF3, CCDC66, ZNF233, SPTLC3, PSMA4, VNN3P, RPS4XP5, APOL4, GALR1, NPIPA7, CDC42BPA, CCDC14, HNRNPH1, TAF9B, RP11-453N18.1, SHC4, AKAP13, BARD1, RP11-386I23.1, MARCKS,
TENT2, NOPCHAP1, SPDYE15, TOGARAM2, DAAM1, AC024560.3, PARD6B, NHSL1, SEMA3A, XRRA1, ATRX, KLHL28, PHC3, PSMA2, MTPAP, UBE3D, CRLF3, CLCP2, RBM5, BMPR1A, MCOLN3, SPDYE5, CAPZA2, KANSL1, ERVW-1
